Pax4 (paired box 4)
Mus musculus, TFLink, small-scale evidence

Targets (4):
- Ins2 (insulin II): inferred by curator [TRRUST]; PMID 29087512, 10601637
- Mnx1 (motor neuron and pancreas homeobox 1): inferred by curator [TRRUST]; PMID 29087512, 14729487
- Pax6 (paired box 6): inferred by curator [TRRUST]; PMID 10364449, 29087512
- Pdx1 (pancreatic and duodenal homeobox 1): inferred by curator [TRRUST]; PMID 29087512, 14729487
